GO term: positive regulation of GTPase activity
Species: Drosophila melanogaster
Database: Gene Ontology annotations
Description: Any process that activates or increases the activity of a GTPase.
Identifier: GO:0043547
Synonyms: up regulation of GTPase activity; up-regulation of GTPase activity; upregulation of GTPase activity
Parent terms: is a regulation of GTPase activity; is a positive regulation of hydrolase activity
Child terms with annotated genes: activation of GTPase activity (1)
Aspect: biological process
Evidence codes: IMP mutant phenotype; ISS sequence or structural similarity

Genes annotated directly (2):
- Rab3-GAP (Rab3 GTPase activating protein): involved in, IMP (has input Rab3) PMID:21338884
- Rich (RIC1 homolog): involved in, ISS

Further genes annotated to more specific terms (1):
- RhoGAP100F (Rho GTPase activating protein at 100F)
